Disease: endosalpingiosis
Species: Caenorhabditis elegans
Database: Alliance of Genome Resources disease annotations
Description: A female reproductive system disease characterized by the growth of fallopian tube-like epithelium outside the fallopian tube.
Identifier: DOID:11427
Parent terms: is a endometriosis
Evidence codes: IEA electronic annotation

Associated genes (1):
- sma-2 (Dwarfin sma-2;MH2 domain-containing protein): implicated via orthology, IEA based on SMAD2 (Hsa)
